Set: ubash3a
Organism: Homo sapiens
Source: Harmonizome dataset GeneRIF Biological Term Annotations
Set type: biological term
Association: gene-biological term associations from literature-supported statements describing functions of genes
Measurement: association by literature curation
ubiquitin associated and SH3 domain containing A. This gene encodes one of two family members belonging to the T-cell ubiquitin ligand (TULA) family. Both family members can negatively regulate T-cell signaling. This family member can facilitate growth factor withdrawal-induced apoptosis in T cells, which may occur via its interaction with AIF, an apoptosis-inducing factor. Alternative splicing of this gene results in multiple transcript variants. [provided by RefSeq, Aug 2011] (NCBI Entrez Gene Database, 53347)

Genes (2):
- PTPN22 (protein tyrosine phosphatase non-receptor type 22)
- UBASH3A (ubiquitin associated and SH3 domain containing A)
